Organism: Homo sapiens
Source: PathWhiz, Enrichment Map gene sets

Genes (8):
- AKR1B1 (aldo-keto reductase family 1 member B)
- QDPR (quinoid dihydropteridine reductase)
- CBR1 (carbonyl reductase 1)
- SPR (sepiapterin reductase)
- DHFR (dihydrofolate reductase)
- GCH1 (GTP cyclohydrolase 1)
- PTS (6-pyruvoyltetrahydropterin synthase)
- GCHFR (GTP cyclohydrolase I feedback regulator)

Pathway: Pterine Biosynthesis
Identifier: PW000140
